# Neutrophil, Liver

Organism: Homo sapiens
Source: CellMarker 2.0
Tissue: Liver
Condition: normal

Marker genes (1):
- CEACAM1 (CEA cell adhesion molecule 1): experiment (PMID 35432320)

Cell Ontology: CL:0000775
Papers: Adaptation of Imaging Mass Cytometry to Explore the Single Cell Alloimmune Landscape of Liver Transplant Rejection. Frontiers in immunology 2022 (PMID 35432320)
